Set: MP:0000764 abnormal tongue epithelium morphology
Species: Mus musculus
Database: Enrichr library MGI Mammalian Phenotype 2017
Set type: genes associated with a phenotype

Genes (13):
- Egfr (epidermal growth factor receptor)
- Klf4 (Kruppel-like transcription factor 4 (gut))
- Krt16 (keratin 16)
- Ngfr (nerve growth factor receptor (TNFR superfamily, member 16))
- Lamb3 (laminin, beta 3)
- Krt5 (keratin 5)
- Kdf1 (keratinocyte differentiation factor 1)
- Dsp (desmoplakin)
- St14 (suppression of tumorigenicity 14 (colon carcinoma))
- TP63
- Krt6a (keratin 6A)
- Krt4 (keratin 4)
- Itgb4 (integrin beta 4)
